Polycythemia
Homo sapiens, Enrichr library GeDiPNet 2023

Set type: genes associated with a disease
Resource: http://gedipnet.bicnirrh.res.in/

Genes (20):
- ACVRL1 (activin A receptor like type 1)
- BPGM (bisphosphoglycerate mutase)
- CCND1 (cyclin D1)
- CYB5R3 (cytochrome b5 reductase 3)
- EGLN1 (egl-9 family hypoxia inducible factor 1)
- ENG (endoglin)
- EPAS1 (endothelial PAS domain protein 1)
- EPO (erythropoietin)
- EPOR (erythropoietin receptor)
- FBN1 (fibrillin 1)
- FH (fumarate hydratase)
- GH1 (growth hormone 1)
- HBA1 (hemoglobin subunit alpha 1)
- HBB (hemoglobin subunit beta)
- JAK2 (Janus kinase 2)
- MYRF (myelin regulatory factor)
- PKLR (pyruvate kinase L/R)
- SLC30A10 (solute carrier family 30 member 10)
- TMEM258 (transmembrane protein 258)
- VHL (von Hippel-Lindau tumor suppressor)
